WRKY27 binding targets (part 2 of 2)
Arabidopsis thaliana, Plant Cistrome DAP-seq (O'Malley et al. 2016)

Family: WRKY
Product: WRKY DNA-binding protein 27
GEO sample: GSM1925700
Assay: DAP-seq on PCR-amplified, unmethylated leaf genomic DNA
Peaks: 20476
Target rule: peak summit from 1,000 bp upstream to 200 bp downstream of the gene start

Genes with a peak near their start, continued:
AT1G60380, MIR773a, PER64, AT2G37000, AT1G78530, CYP82C3, PLL3, AT4G23510, UGT84A4, AT4G02360, AT3G09930, ATHM2, HMA5, AT4G27510, AT1G07485, AT4G34180, B120, MPK11, AT1G15810, TET13, AT4G03260, PERK15, CB5LP, AT5G22920, AT5G10410,
AT5G24130, AT1G26690, ESP1, RTL2, NodGS, NSL1, CAF1b, AT2G36260, AT1G07200, LCR76, AT1G36640, PPX2, AT1G49180, AT5G35200, AT1G53366, AT4G28380, ATG8H, IDH2, SCL5, AT3G52710, AK-HSDH I, AT4G13540, AT2G17600, AT1G07473, MED6,
BETA-OHASE 2, AT1G28980, BIR1, AT1G80910, AT3G24640, ABCG7, AT5G50890, UCH3, AT4G09784, AT1G70810, AT3G17120, WRKY47, AT2G40520, AT3G51090, AT3G24510, AT2G27590, AT5G18420, AT5G59540, AT5G05310, AT2G35658, AT1G45015, AT1G53180, PUB23, AT5G44090, AT1G77460,
AT2G44660, CHX6A, AT1G71691, EXO70C2, AT4G03540, MYB86, AT3G01331, AT5G35930, AT4G16180, AT2G46735, AT5G07740, AT1G50580, AT1G56553, AT3G46600, AT1G56610, AT4G30020, AAPT1, AT3G24190, AT5G52970, NUDT5, PEPKR1, PEX19-1, MIR395f, AT4G34330, AT4G22310,
AT1G68470, AT3G57480, TAS3, AT4G02405, AT1G59740, CYP81D8, SDG29, PDE312, AT4G35987, HIR2, AT3G28960, AT5G63900, AGP3, AT1G10417, AT4G23740, OLI2, AT5G37474, AT3G51540, MIR845a, AT1G29160, AT1G05450, ACA2, SRF3, AT5G60260, AT3G09430,
AT2G05755, ARO4, NDL2, MPK4, AT1G09176, KCS15, AT5G45240, AT2G30090, AT1G48580, AT3G47140, AT4G36700, AT5G35380, AT2G42760, ATR2, ACT11, PUP8, AT3G02530, AT3G19870, AT3G27845, URE, AT2G42770, MIR169k, AUG1, AT1G04645, AT4G16141,
AT5G37980, AT3G08870, AT3G55550, AT2G27315, PSD1, AGL97, AT2G41451, emb2170, RK3, MIR779, AT5G41750, AT2G41920, LCD, AT1G45231, AT1G04501, AT1G78850, GLY3, AT1G75280, AT3G28243, AT2G24205, AT1G78190, AT1G45246, SWP, HAT9, GATA14,
MSRB2, AT4G08555, TBL10, AT3G46360, WRKY27, AT4G23860, UVH1, LCR43, DDB2, cwINV6, GATA16, AT3G47020, AT4G16235, AT1G44030, AT1G09260, AT3G12950, NTRC, AT1G21380, AT5G10320, AT5G04780, AT3G50550, CPT, AT2G03810, STRS1, KCS12,
CCoAOMT1, AT3G10590, AT4G22754, AT1G74820, AT5G39450, AGL95, TBL28, ML1, iqd21, AT3G01720, AT5G14030, SGT1A, AT2G25355, AT3G61545, LSM3A, AT4G20430, LUH, AT5G28660, AT4G31010, AT1G28890, HMT-1, AT5G57035, BBX8, AT1G12500, KUP9,
AT1G33612, AT1G15620, MYB108, AT5G40540, SUVR1, NPC1, AT3G62790, AT2G42520, AT5G67000, TPL, HR1, MIR167b, AT2G38970, AGL28, AT3G49330, AT3G55470, AT1G09410, AT1G62181, PRL, IGMT1, MIR842, AT5G19290, AT1G13010, ATPQ, AT1G10140,
AT1G19020, DAF1, ARR6, RAB7A, AT1G74150, AT1G11160, AT2G46494, AT1G44020, AT1G43005, AT5G45540, CRK14, AT1G74270, AT2G23700, AT2G32760, GRX480, AT1G11240, AT5G20090, SYP73, KCS10, AT4G25320, AT1G55750, EXPA4, WNK2, AT1G26100, CPK23,
AT5G07650, AT2G04495, AT2G02960, RHC1A, AT3G23325, ACO3, ABCC5, RLK, GPAT1, AT1G21280, AT5G65540, IGMT2, GPCR, AT2G42660, DL1, AT3G26010, AT3G01730, CYP71B2, AT4G27270, AT4G16080, FUT4, TRY, BSL1, WRKY25, AT4G12840,
AT5G28295, AT3G06830, AT1G48280, CB5-C, AT2G23321, AT2G39210, CUC3, AT3G21650, AT1G04330, FTSZ1-1, LDOX, SPL, AT3G03570, AT3G26930, SYTD, UGT76B1, AT1G21670, ZIP9, AT3G15358, AT2G05050, AT3G57730, AT2G35850, AT4G08593, FH8, UGT73D1,
GRP-3, AT2G25300, SCL1, CIPK22, AT5G67350, AT1G72460, AT5MAT, AT5G20200, IDD12, AT4G17610, ACX1, AT5G08690, HRGP1, AT1G10682, AT4G19460, AT4G08949, ALD1, AT2G41020, PDE337, MTN1, GBF1, AT1G20370, EHD2, VSP1, AT5G52430,
mtACP2, EMB3144, cPT4, ATM1, AT3G21351, SOG1, PK3, AT3G57910, AT3G17500, CRK32, AT5G25640, AT3G48410, AT3G15250, AT5G26050, AT3G22040, AT1G76450, AT2G38870, RAE1, DSS1(V), AT4G40011, PEP7, AT5G10740, GRF7, AT3G06665, UGT75B1,
LCR60, AT4G18150, AT1G33840, AT2G33930, AT5G01670, AT5G46960, AT1G12990, AGL91, AT1G09026, AT1G67520, AT3G21970, AT5G06750, MIR416, APT1, AT5G09890, AT3G09925, SLP1, FC1, SGR2, AT1G52360, AT5G42840, AT3G16940, ACR6, PP2-B6, AT2G45360,
AT3G23940, AT1G71866, AT4G40020, AT4G16563, PSF1, AT5G13950, AT1G03560, AT5G59190, AT5G24240, AT1G66780, AT3G05460, AT3G57400, AT5G48675, AT5G61345, TSL, sks4, AT1G18850, AT3G04600, TPS10, AT5G41140, AT5G59700, AT3G03560, AT3G19610, NdhS, AT4G14280,
AT1G30780, AT5G50030, AT1G54410, AT5G22780, AT1G61550, AT4G24710, AMT1;1, PPC3, AT5G19970, HB-1, AT2G20320, AT1G15430, AT1G55550, AT3G57790, AT3G22250, AT4G07820, MMZ2, AT2G39580, AT3G22053, RGP1, AT1G30910, SVB, AT2G44090, AT1G33900, MYB59,
RHB1A, AT2G26190, DWA2, AT2G35910, AT1G03660, AT2G30730, AT3G11420, AT1G30680, CHX26, AT1G65690, AT3G02840, AT3G01329, CYP705A25, AT5G48130, LACS2, ALMT1, AT1G61575, HB24, STT3A, AT1G24210, AT4G07940, AT5G01250, AT4G22530, AT3G22180, AT3G61825,
AT4G03370, AXS1, SIP1A, XLG2, STY8, PSRP3/1, AT1G24145, AT3G24490, AT2G39980, AT3G44060, AT3G13227, AT1G49290, AT2G32520, PP2-B2, AT1G53710, AT5G38310, AGF2, HRS1, AT5G40981, AT1G65870, SUT2, AT3G18560, AT1G05640, AT1G33420, VIP5,
AT3G46920, HXK1, AT4G11393, LETM2, ULP1A, AT4G39900, AT3G11850, AT2G31345, SRS, AT1G34360, SUVR2, RSW3, AT2G37670, RLP31, AT1G68730, AT4G11270, AT1G72860, SHM2, AT2G42980, AT1G10385, HAG2, WRKY62, AT1G74640, GA2OX6, AT3G10300,
AT3G24610, AT5G49760, AT1G80500, AT5G48140, PYL7, DCI1, AT1G16635, SUC8, AT3G07190, AT5G67610, AT5G09711, AT4G23520, AT1G22320, AT2G39170, EXO70D1, AT2G25010, AT1G10340, AT5G60250, MYB1, ATMND1, AT5G01890, AT5G54780, AT4G18000, AT5G65320, AT1G75900,
AT1G64330, GSTU8, CYP705A20, AT5G53070, ALY2, IAA19, AT1G01660, AT3G05727, ZF3, AT2G46810, AT4G33820, AT3G01870, AT5G37860, VTC5, ADSS, MIR399f, AT5G14530, AT2G22580, AT3G04854, AT3G23680, AT2G01560, AT3G13950, MEE4, AT5G25530, AT1G14820,
PUM13, PP2-B14, mSFC1, AT1G03820, AT1G78560, AT4G31650, AT5G04730, AT1G58420, AT1G76640, EMB2766, ATBFRUCT1, AT5G02815, AT1G52191, AT1G56680, AT2G12900, PUB17, NCBP, MYA2, B70, AT3G04721, SAG101, AT4G15050, NPR3, RAD50, AT5G59650,
AT3G50800, BASS2, AT5G14710, PHT3;1, SRS5, AT4G02250, AT5G15660, Hrd1B, AT3G14540, AT2G22880, TOC34, AT2G32600, AT3G52520, PUB14, AT3G10720, AT2G21550, AT5G47860, FQR1, ANNAT3, ARF3, PTEN1, CYP71B34, NDB2, AT3G04184, AT3G23145,
AT5G01260, AT1G28685, IDL3, CDEF1, AT2G29520, AGL66, CASP1, WNK3, CLE3, AT5G65535, HBP5, AT1G58225, AT2G30710, AT2G39410, TBL15, AT5G10540, AT1G20770, RALFL18, MORF4, AT5G19860, AT3G29000, CYP76C7, AT3G46710, AT4G38405, AT2G07190,
iqd33, AT5G61560, BPS1, AT5G04830, AT1G26773, MVD1, AT3G29680, AT2G36325, AT1G06610, AT1G52200, AT1G32928, UBC9, ULI3, AT1G64830, AT2G26360, BTF3, AT1G06002, AT2G16870, AT5G11130, AT1G14048, EDA6, AT1G23610, SUVH4, AT2G33090, AT5G63680,
AT5G56390, AT3G17070, VIIIA, PSK6, AT1G75920, AT5G56610, AT1G21060, AT1G23270, AT1G20515, AT5G61540, AT4G00165, AT5G52140, ROC4, GRP19, AT5G44230, AT4G23915, AT5G64790, AT4G18596, BPS3, D-CDES, emb1427, AT1G74840, AT1G67910, STO, AT1G13480,
AT3G17770, AT4G26288, RSH3, CGL1, AT4G26190, AT2G36885, AT3G09800, AT4G10930, PANK1, AT3G21470, AT4G00200, SPL12, AT5G47300, AT1G51823, CRK29, WAKL7, AT5G21090, NIP4;1, AT5G14410, AE7, PYK10, WR3, AT3G04350, AT4G10030, HEMA2,
AT5G24040, CERK1, CAX4, AT2G35390, AT5G19210, AT5G56260, AT4G33910, AT3G62080, AT3G08880, AT5G39250, AT3G15130, OCT2, MPK2, AT5G27760, BGAL12, AT1G68630, AT4G27745, PI4K GAMMA 1, AT5G47800, PNP-A, CYCB2;2, AT3G55790, AT1G14890, AT5G08310, AT1G07440,
I-2, ARF2, AT5G39990, AT4G32060, GLR2.2, LACS3, UTr7, AT5G11080, ABCE1, LAC3, RTFL22, AT5G22545, PDAT, AT1G04790, AT1G04555, UGT71C5, AT4G38350, AT1G31390, AT4G14805, AT5G51260, AT1G30140, NHO1, AT1G61475, AT1G52780, AT5G61680,
AT1G47765, AT3G46190, AT4G11390, AT2G33350, AT2G04860, AT5G17680, IAA14, NKS1, AT5G46325, THO7, AGL67, AT5G14510, GR-RBP5, AT5G25970, AT1G47810, AT1G70590, AT2G10930, AT1G21395, AT1G72125, AT2G31810, MLP423, WRKY30, AT2G28990, AT4G32680, AT1G77122,
EM1, AT2G07240, AT3G54925, AT2G25310, ADF4, AT4G35380, CIPK19, AT3G02790, AT5G05965, AT3G61560, AT5G55330, PLDBETA1, AT1G17450, LBD35, GGH2, AT2G13665, AT2G47010, AT3G54680, AT1G51870, AT5G45510, AT2G27390, AT1G65483, AT1G23810, AT3G03845, NF-YC6,
AT5G25270, AT4G34500, PTAC12, AT4G13180, AKRP, AT5G47229, AT5G15870, AT3G17780, AT4G25160, AT3G55672, AT5G29054, LYM2, AT1G50750, ARFD1A, GSR 1, TCP4, PIRL6, AT3G46760, AT4G36960, AT3G25090, RLP4, AT2G20562, AT4G01890, AT4G10465, AT5G09630,
LCR12, WRKY31, NAC044, AT2G33950, AT5G62370, AT5G07620, AT3G55920, AT2G25590, AT5G45060, AT1G69610, AT1G34470, AT1G49870, AT5G51380, AT4G31460, AT1G53080, PR4, AT5G19390, AT5G14105, MYB4R1, RKD3, AT2G01480, AT5G60710, AT1G74780, UMAMIT10, MIR391,
AT1G48510, PRP40A, AT4G38140, AT1G08210, LHY, RABA5d, POD1, AT1G73740, PERK3, AT5G54050, KCS7, GLIP5, AT2G35130, AT1G31163, LCR47, AT5G40405, RER1, AT1G61970, ATH9, JAL34, AT4G17998, AT3G62950, AT3G60850, CHIA, AGC1.5,
AT5G12010, ORP1D, AT1G72580, SQD1, AT4G02325, AT5G05400, MIR853, AT4G01780, AT5G05090, AT1G47370, CRK10, AT5G44585, AT2G09795, TPS7, AT5G61970, AT2G17140, AT3G56430, ERO2, AT1G09040, AT2G23890, SCRL12, SYP42, IGMT3, AT3G52105, AT1G23110,
AT3G62280, AT5G41680, AT1G28250, AT1G21550, AT5G39390, AT4G27852, AT2G43890, AT1G55045, CYP706A6, AT5G03370, AT1G53620, AT1G11730, LHCA2, AT4G28740, AT3G63270, AT3G19370, AT3G21340, AT1G72141, AT5G56220, NAC016, AT2G28590, alpha-ADR, LYK5, CYP705A8, AT2G44760,
CYP71A26, AT1G67270, AT5G41670, AT1G54460, AT3G59610, SLAH4, AT5G27140, AT4G01245, AT5G25170, ACA10, TDR1, CYP96A15, AT2G34355, VPS25, UBC33, COS1, TTR1, RLP2, MUB4, PDIL1-3, ALA3, AT5G38210, AT3G28250, MIR166b, AT3G20510,
AT1G47497, AT5G35740, AT5G57720, AGP27, MGT1, TRM8, PIRL2, AT3G10020, EMB2656, AT3G44960, RGE1, AT3G45660, JAZ10, ABCG29, AT1G51860, AT1G22810, AT1G80450, AGT2, AT5G65130, AT4G35985, AT1G23710, AT2G41600, CYP81D7, MYB3R-3, AT1G05930,
IRX15-L, TMM, AT1G28375, UBP20, PAP14, AT1G54450, TGG1, GH3.17, HYD1, OFP4, AT4G18460, AT1G33910, AGL15, AT3G12030, AT1G14455, HISN6B, RWA2, EMB1303, AT3G28830, AT5G25850, GulLO4, AT1G28710, MIZ1, CPK32, G6PD5,
AT4G15720, AT4G22980, PLC1, AT5G62610, SULTR1;2, AT1G72910, PDIL1-2, AT5G50420, AT1G33970, AT1G79130, PAP9, AT1G09645, AT2G46535, AT3G13440, AT3G06630, DAR6, AT4G08990, DMP1, AT1G59950, CCB4, AT5G57790, MPK6, AT1G68110, AT5G67340, AT4G12290,
TCP9, AT1G78480, ANK1, AT1G01390, AT1G68905, AT1G01990, AT4G08360, RAB1A, EDS5, PAP1, AT2G41178, PDK, AT3G50751, U12, AT4G24565, AT1G72120, EIF4B1, AT3G24570, UGT78D2, AT2G32110, AT4G22785, AT4G13220, TPR4, PRS3, AT4G05250,
AT5G11370, AT4G14390, AT4G27740, LCR61, AT2G19710, AT3G61160, OEP7, AT5G10880, AT2G19740, FAB1, MEE38, AT1G17500, AT3G60790, AT4G13968, AT3G13800, AT1G72880, AT2G19890, AT5G02530, AT3G27325, AT1G30540, AT2G23450, AT2G44430, GER1, AT2G28970, AT1G14549,
AT3G18460, AT1G03290, AT5G49555, AT2G35820, SPT42, AT3G61790, AT5G22560, HCEF1, AT1G08350, UCC2, BSK10, AT5G48780, AT1G69050, AT1G05020, AT3G55605, PTB1, AT5G66240, AT2G21010, AT5G22070, AT5G03320, AT1G23530, AT3G15550, AT2G22370, PLDBETA2, AT1G74360,
AT3G02710, AT3G21320, ERF53, AT1G48070, AT2G33640, AT3G46280, OTP80, AT3G61700, KMS1, AT5G61550, MKK2, TAF8, LBD1, AT3G50210, AT2G29910, AT1G49390, ChiC, AT4G01700, CLE14, AT4G15120, AT1G15350, AT2G45023, AT1G54880, AT2G33970, AT4G22850,
TO1, AT5G14260, AT1G63730, LCR58, AT4G40030, AT3G13432, AT3G13030, PUB13, GSTU28, TAG1, AT2G40760, UGT73B5, PSD2, AT5G03905, SEC, AT4G16650, OGG1, SBT3.3, RAB8C, AT1G71070, AT4G24090, AT2G34170, AT4G03360, RABA6a, AT2G21030,
AT1G67880, FRU, AT3G20260, AT5G57535, AT3G15430, AT1G07175, AT5G67010, HTH, PP2-B13, AT5G48640, AT1G33870, ACD6, AT4G19925, BHLH92, AT4G21213, WRKY45, AT2G35880, PUP17, AT4G33620, AT4G35270, ILR2, ACS5, UMAMIT15, AT1G13000, AT3G62940,
AT3G06210, AT3G15518, DMT2, AT5G57040, AT2G46640, AT2G15740, VAP27-1, AT1G11410, AT1G72110, AT2G29263, emb1027, ATPMEPCRC, B73, AT4G34035, AT1G61460, AT1G21560, CYP705A27, AT1G14185, AT4G09110, AT3G28580, AT4G34360, AT3G54120, GLR2.3, AT4G11610, AT2G12170,
AT5G11880, AT5G43100, WAKL2, MYB4, CKL13, LCR48, LOX3, AT5G25475, AT1G22290, AT4G12010, AT1G26640, AT1G72900, PFD6, LAP6, AT4G32700, AT2G02103, AT1G06260, PLDGAMMA3, AT2G20142, AT4G15563, SAE2, AT5G06480, AT4G01735, ATM2, HMGB3,
GSTT1, WRKY51, AT3G08505, AT1G10745, AT1G19390, CYP72C1, AT4G14385, AT3G25510, SIEL, AT2G14692, AT3G13275, AT5G61670, AT4G14190, GSL09, AT4G25670, AT3G06170, AT1G06840, AT3G63450, AT4G37180, AT3G60180, AT1G64380, CHX18, TAPX, AT5G23340, KUP10,
AT5G48500, AT5G15980, VPS35C, AT4G11655, AT4G25707, UXS5, AT1G21590, AT3G26934, AT1G17330, AT1G53610, DUF2, AT1G15890, YUC11, AT3G18350, RHA1, S6K2, AT1G22330, AT3G24070, PHT1;4, AT2G45434, LAC11, AT5G59270, ADF5, AT1G72240, AT4G28650,
AT2G17680, NAC095, MYB102, AT5G04860, ZPR1, PLC9, AT5G19750, SNRK2-8, LCR38, AT5G58740, AT4G28780, AT2G44360, AT4G22666, AT4G40065, RPA, AT5G10150, Hsp70-2, AT1G60560, CBL6, CKX4, AT1G20380, AT2G24170, GSTT3, AT1G70200, AT1G33880,
ADF2, UGT85A1, AT5G51410, AT1G10040, NIP4;2, CYP708A3, AT2G39415, AT1G52350, CP12-1, AT4G35690, RIN3, AT1G07940, PEN3, LOG4, AT3G08920, AT2G16530, AT4G30370, ECR1, AT3G46730, SBH2, AT1G19860, AT1G76065, AT1G73600, MTM2, NAC062,
HSI2, LAC14, AT5G06360, CYP76G1, CNGC17, AT5G40060, ZFP6, AT5G38910, AT2G21820, RTL1, FEY, MIR169i, AT1G77530, AIR12, AT1G69520, AT1G80620, HEXO1, RCD1, AT5G44306, AT1G56145, AT4G36750, HBP1, AT5G09655, AT3G03700, EXPA9,
PSAK, AT1G20400, AT5G06380, AT3G55646, AT1G23201, AT3G47543, AT3G52760, AT1G17850, AT3G27400, AT1G12030, AT2G40020, AT1G13609, AT2G32090, AT4G29090, AT1G71740, PEX3-1, AT4G21366, AT2G04650, AT1G49450, AT3G60680, SPPL4, AT2G39040, AT1G30730, AT5G04170, AT1G29670,
AT5G57820, FBA8, AT3G58320, ALMT6, SLK1, AT3G16120, LBD26, AT1G49900, AT2G24470, PLL4, AT1G26720, AT3G57470, AT1G56140, AT3G21460, AT5G24320, AT3G51057, AT5G22270, GH3.9, AT3G58050, AT3G61763, AT2G30850, AT5G01350, AT3G44326, AT5G45480, AT5G20660,
HDG12, AT1G75510, AT1G23170, AT1G56380, VSR5, AT2G38840, UBP11, AT1G10585, AT4G16195, AT5G11970, AT5G27020, GASA1, OFP17, GTR2, DIN10, AT5G25930, AT3G01325, AT5G63120, AT4G17700, AT3G18280, EPF1, OASB, AT1G15530, AT2G04170, MYB41,
AT5G54067, AT5G47700, MSRA5, AGD2, CYP81D3, AT2G43630, PPI2, HD1, AT1G28920, RA-5, AT1G31270, AT4G39820, PSY1, AT1G23510, ATSYTF, PAL1, AT5G38905, AT5G21070, AT1G64870, RANBP1, AT1G52860, AT4G26370, AT3G29034, AT3G49610, AT1G15450,
AT2G16245, BET9, AT2G17036, AT3G22430, AT3G21100, AT3G60370, AT1G17270, AT1G13830, FBL17, PERK9, PFI, UCC3, PHT4;6, AT4G36500, SMC6A, AT2G20110, AT5G64190, AT1G01980, ENODL5, AT2G21520, RLP26, AT1G13380, AT3G14710, AGL48, AT5G14160,
PGSIP3, AT5G56690, CRF1, DOT4, AT4G03570, AT3G57750, WRKY29, AT5G63340, AT1G51370, AT5G10504, AT3G02010, SEP1, AT5G06740, AT5G53540, RKF1, AT1G09195, AT3G21620, ERF15, AT3G27150, ABI5, UKL2, AT3G57740, AT1G54240, RALFL26, NAC069,
AT3G32905, AT3G48080, HPA1, AT5G06490, AT1G44160, AT1G67050, AT1G01100, BAM1, AT1G70185, AlaAT1, EDA11, TEM1, AT1G77815, AT5G48560, RK1, AT5G55440, PHT4;3, AT1G56040, AT4G24970, APC8, HB4, AT1G35330, AT1G48400, AT5G11250, AT2G44200,
MOB1-like, UBC25, AT4G03135, DMS11, NRT1.9, AT3G05160, PEX11A, PHOS34, RTFL12, AT3G48710, PEX11D, AT3G09480, AT3G52700, AT3G56370, XRI1, AT4G18810, AT2G43386, AT2G44770, ERD5, AT2G14255, AT5G04045, AT1G15630, AT1G51480, AT1G30700, AT2G29065,
AT2G42350, MEK1, AT2G25737, AT1G75230, AT4G25370, MYB37, AT1G57620, GAE6, AT4G29260, AT3G47090, AT1G31090, AT5G66490, AT3G14740, AT5G56480, AT2G29250, CLE17, AT3G47610, P4H5, AT2G17990, WAG1, ISPD, AT2G04925, AT4G17690, BZIP28, AT5G17262,
AT3G46110, AT1G28840, AT5G55790, AT2G41945, AT3G60200, RGF1, AT1G15885, IQD31, ABCB4, AT4G12617, AT5G02060, AT1G08050, AT2G18110, SCE1, AT1G07050, ORP1A, RGF2, AT5G24760, AT2G32580, AT2G20760, AT3G51265, AT2G41950, RAD51, TRFL10, AT3G02880,
PP2-B1, AT2G22320, AT2G39960, SAPX, AT1G76380, AT4G16710, AT1G14686, AT1G74220, AT3G12977, AT5G37650, AT3G27910, PBL1, SUFE2, AT3G45990, AT4G03565, AT5G25770, AT5G11325, VAMP725, AT2G18980, AT3G23175, OTP81, BIK1, RPS2, AT2G39430, YSL8,
AT1G44970, AT3G46470, AT4G38520, AT1G66830, VPS37-1, AT3G02315, MYB120, AT3G61898, CLE1, AT3G12910, AT4G20100, SPS3F, DLAH, AT3G52120, AT5G48430, RBOHD, AT3G22850, AT3G46875, AT4G11630, EXO70H7, AT1G11930, LIL3:1, MEE16, AT4G00500, AT3G23171,
AT1G15710, AT1G50020, TGA6, AT4G01180, AT4G19985, AT5G01750, AT4G38690, BGLU27, GPAT9, AT1G49020, MIOX5, AT1G50954, AT1G18382, PDLP4, AT5G02520, AT5G12110, AT1G14960, AT1G30020, AT2G42020, AT1G24030, GSTU23, AT1G05140, AT3G01820, AT2G37320, CLPP6,
DL1C, MLO2, AT1G61420, AT1G28850, AT3G43670, ABAP1, SHB1, AT4G24300, AT5G57400, AT4G28440, PES2, AT4G25660, AT2G31800, ANL2, LCR39, AT3G50860, ASE1, AT4G39670, AOC3, AT2G31820, AT5G01150, CSLC5, AT1G76330, AT2G42170, AT5G60010,
LCR59, MEE12, HCF153, SAUR21, CCR1, AT4G16400, HPT1, AT2G23171, AT2G47640, YSL2, MES18, BOB1, AT5G45280, WOX4, AT2G33847, AT5G41660, PARG2, VGDH2, AT3G20160, CPK6, AT2G45920, OCT5, AT1G22540, AT1G34420, LBD22,
AT1G27020, AT5G48660, AT2G44290, AT4G17860, CYP81K1, AT1G72200, ATR1, AT4G12870, AT5G42440, AT3G22060, AT4G23460, AT5G67630, AT5G55560, U2.5, CTEXP, NDF5, AT1G49938, AT1G53200, AT3G56610, AT1G06700, AT3G54780, LUL3, MAP1B, AT5G41992, AT2G38900,
AT1G59960, AT1G30550, MIR156e, AT1G68420, AT4G23895, GSO1, AT2G16290, AT1G50820, AT5G62420, AT1G69900, AT4G17612, GAT1_2.1, sks12, SDG21, HXK3, EXPA8, AGL33, AT1G55928, AT5G54855, AT4G01040, EC1.4, APEM9, AT2G45290, AT4G26055, ORP3C,
PGGT-I, CYP71A23, AT1G64500, PIP5K3, AT3G22260, AT5G52530, CFM2, SRS2, PDS3, AT3G43940, AT4G08250, AT4G02320, WRKY72, AT5G08520, AT2G47680, AT3G24450, AT5G28090, AT3G22845, ELF8, UGT84A2, HSFA9, PRR7, AT1G56540, ATRBP45C, AT5G56570,
MIR169d, ENDO2, XBAT33, PRMT4A, AT5G27495, AT5G48370, AT4G34170, AT2G39390, sks8, AT3G16300, AT4G28290, FLA14, AT5G11360, MIR426, AT1G23100, AT3G48208, AT4G10170, AT3G17920, AT4G22285, CaS, AT3G47800, CLE43, AT3G58610, AT1G03610, AT4G37550,
KCS20, IOS1, OPT9, AT2G27320, SHH1, AT1G16270, CYP705A9, AT2G22230, AT4G08460, bZIP19, UPF3, AT5G23520, emb2739, AT4G22840, AT5G63040, CHX17, PRP1, AT2G34400, AT2G34160, AMY2, AT2G36180, AT1G68410, ROL5, IRX1, AT1G63080,
AT2G29070, CER2, SCL14, ICK3, AT3G55665, AT2G28460, AT4G27657, AT2G15640, AT3G19360, ECA2, TAP46, AT1G14688, AT5G03140, AT1G30630, RGTB2, FBW2, AT5G65180, AT5G66090, RGXT2, AT3G59830, AT3G17490, AT4G23720, AT5G19230, AT1G15490, COPT6,
AT1G15840, SPP2, PP2-A3, AT1G66080, ARFB1B, AT1G60110, RPS15, AT4G18940, AT4G08850, GSTL1, XRCC4, AT5G35320, AT3G21980, AT2G01080, AT5G14995, AT4G22870, AT1G73180, AT5G24316, AT3G54100, AT2G32020, AT4G09130, NVL, AT4G11680, AT5G53380, AT2G41980,
AT3G54750, SIS, KAC1, FTM1, AT1G70680, AT1G74290, DUO1, MIR398a, BIO1, AT2G38420, AT4G08380, AT1G68680, AT5G42420, AT5G48605, AT5G42430, AT3G02420, AT4G12360, NFC5, AT4G01270, AT3G07300, AT1G52900, IPT9, AT1G28900, AT3G48570, EPC1,
AT3G01980, ProT3, AT5G23410, MGP, AT5G06990, AT5G44600, PLL5, AT5G60000, AT3G24360, CRK5, AT1G65810, AT4G26550, AT2G29790, AT5G10130, AT1G18940, GEA6, AT5G62560, HVA22C, AT5G07360, AT1G53935, BETAG4, AT3G13437, HSFA3, AT1G17960, AT5G60615,
EIF3G2, AT1G28990, AT1G30990, CESA5, bZIP, AT1G55830, AT3G46850, AT2G36632, P5CS2, AT5G17110, ALAAT2, AT5G46950, AT2G26970, AT2G02730, AT3G42550, AT1G74680, AT4G21720, AT3G61300, AT5G08580, FUT10, scpl28, ATMYC1, AT1G06790, AT5G50120, AT2G06025,
AT5G07330, AT3G28193, AT3G43250, AT2G06090, AT4G25020, AT1G63522, NAC005, AVA-P4, AGO4, scpl46, AT1G21320, AT5G52800, AT4G33985, AT4G40000, AT1G01670, AT4G20150, MIR169l, AT1G12380, AT5G50760, AT1G74870, AT4G29560, SETH5, AT3G53820, AT5G22460, WTF1,
RPT2a, AT1G51820, AT1G66530, AT4G35710, IKU2, CWINV2, AT4G23271, AT5G64120, DHAR3, AT5G13890, AT5G14370, DEG2, AT1G63750, AT1G28830, LARP6b, RECA2, AT5G07820, pEARLI4, AT5G39350, AT1G15800, AT5G61660, AT4G21140, AT5G25040, IAA2, AT4G32140,
AT1G03210, IAGLU, AT1G15670, AT2G05160, AT3G46270, AT1G11050, AT3G33293, AT2G42060, PDX2, RPL24A, AT3G46930, AT3G19630, AT3G66654, AT1G65907, BGAL17, AT5G26320, AT5G18160, AT1G29980, AT1G60830, AT2G40745, AT5G37230, UGT72E1, AT4G14305, AT4G01870, AT2G44198,
AT5G66600, AT5G02330, CYP76C4, PGM, AT5G20890, APY1, CLT1, ATAUX2-11, AT2G19210, AT3G32896, SLK3, AT5G63180, AT2G37800, AT1G22550, AT1G62301, AT2G47660, YLS7, AT5G56452, PP2-A15, AT5G04160, AT3G50790, AT4G24310, HSC70-1, SCRL19, AT3G59052,
AT5G44375, WAK2, HIK, AT2G40260, AT5G38990, ARC3, HA7, AT5G10530, AT5G22660, AT1G14260, AT3G09030, ERF14, AT4G16162, AT1G66250, AT3G04360, TIM13, AT2G18560, AT3G46990, FLS2, PUM6, AT4G33760, AT1G25570, AT2G18690, NUDX25, AT2G47820,
EXO70H4, NRT2.4, bHLH39, PC-MYB1, AT1G13750, AT5G24870, AGG2, AT1G11820, AT1G32172, PGLP2, AT5G47980, AT3G16970, AT5G13980, PUM23, CPK22, SAUR63, AT3G21940, AT3G27420, HSL1, IAA7, AT3G62510, TCP20, ENT1, AT2G22942, ASB1,
AT3G07200, CLE12, CAT2, AT5G48420, AT5G12340, eIFiso4G1, ICK6, DUR3, AT5G45310, CAD9, AT2G29679, AT4G13690, AGL44, PAO3, ARA12, GNC, AT1G34570, AT5G64180, MAP2A, AT4G29490, AT1G55700, AT5G57580, AT5G03590, SETH2, AT1G51402,
EER4, LBD5, AT1G55430, SPX4, CRB, AT3G20760, AT5G60320, AT2G03130, AT5G19350, AT1G03370, AT4G13760, LSH8, AT4G28330, AT5G21110, AT2G05910, AT5G60570, E2F1, AT1G29290, TOM22-V, ELP2, AT5G41300, AT5G40690, HDA3, AT2G18920, AT5G48775,
IMPA-6, AT4G13505, AT1G05370, AT1G64910, WRKY9, HDG1, AT2G47630, AT5G16230, CRK6, AT5G66390, AT1G66440, AT5G60553, MIR835, AT5G54062, PK1, AT3G52610, AT3G02430, RLP5, AT1G60570, CYP72A14, RPL16A, CID10, AT5G66950, AT4G13820, AT3G50845,
AT4G10480, SYP125, EXLA3, CPI1, AT4G22030, AT5G06125, AT5G24250, AT5G20860, AT4G17100, AT2G15170, AT4G31520, AT2G02550, AGD1, AT3G57450, AT4G10860, AT3G48070, Pol{lambda}, AtHB23, AT1G04470, AT5G01570, AT5G05010, AT4G09560, AT4G00005, AT2G32350, SS1,
AT1G47970, HVA22J, AT1G45244, AT3G56230, CLPP5, AT5G42950, AT4G25315, XTH12, HAC4, AT4G04480, AT5G59790, emb2410, AT5G54460, AT3G48860, AT3G14280, AT5G03020, PBCP, AT1G10900, AT3G28550, AT5G19221, AT5G55610, AT3G45851, GCS1, AT5G41675, PUB54,
AT1G76660, AT3G12900, AT3G01190, CIPK13, NAC015, AT4G28703, AT5G08430, GSTU10, KAT3, AT1G50910, DTA4, AT1G67620, AT5G48680, AT3G02320, RECQI1, AT5G44550, AT4G33420, GSTZ1, AT4G30380, CYP71, AT4G32870, ENGase85A, AT3G47150, AT1G08340, AT2G47870,
AT5G39580, AT4G22165, AT1G06030, LBD8, WAVE5, AT3G22800, AT5G13940, AT5G51180, AT2G30985, AP2, AT5G51510, AT1G53010, AT4G20470, AT4G11410, AT2G21230, ALG10, AT1G29179, AT5G44990, AT1G28790, CCR2, AT3G55840, KU80, AT1G75170, AT2G39518, AT1G36980,
AT4G22520, AT3G61820, CYP97B3, AT1G80510, ABCC12, PRN, TH8, AT3G13560, AT1G51240, AT3G13500, AT1G27470, AT1G75860, AT3G13990, AT4G00905, LACS4, AT3G06600, AT3G16820, AT1G30720, LACS7, SOBIR1, AT1G70100, CKX2, BZIP17, FUT6, AT4G31960,
AT2G01790, AT4G38410, AT3G61035, CNGC8, emb1513, CW9, AT5G52810, AT5G65500, AT3G07580, SP1L3, AT3G57900, AT2G45126, ATCS, AT5G51030, AT4G35120, AT1G52440, BRIZ1, UGT71D1, RABA1e, AT2G20150, WRKY17, SYP112, AT5G28931, OASA2, AT5G17820,
TAT7, CYCB2;4, AT1G06620, AT1G55880, MYB16, FUT2, AT2G40600, YLS8, AT2G43590, AT3G07000, AT4G18205, AT3G11505, AT2G33140, AT5G50220, KRP2, AT4G09360, BME3, AT1G13680, ARLA1C, MIR395e, AT5G10890, AT1G68872, AT1G10490, ASAT1, AT2G17525,
AT2G24600, AT2G01023, AT5G41740, AT3G16280, AT5G24879, AT2G29150, AT1G27695, BIP2, AT2G18162, AT4G33100, AT3G50337, AT4G04960, RTFL8, AGP2, AT1G61750, APG12B, ABCA5, AT4G14746, TT1, AT4G35410, AT4G38040, AT5G39581, AT3G13662, SRF5, ECHIA,
AT1G65550, AT4G12850, AOX1A, AT3G54740, CSLA14, AT4G14320, AT5G43175, AT5G46650, PCK1, AT3G09040, AT5G67020, AT3G10430, DHAR1, AT4G24050, AT1G77650, ERF13, AAP1, CSN6B, AT5G41071, GLOX1, AT1G68080, AT4G17940, TAS1B, AT1G45229, AFO,
AT1G63530, AT1G73875, AT5G17910, AT4G15075, UPS1, CAT9, AT1G35340, AT1G69510, PRR1, AT5G56350, AT3G26910, FRK1, MAPKKK5, NSH3, AT2G40004, AT3G58520, AT4G22470, AT3G59695, AT1G06590, AT5G16940, TPS21, AT3G56020, AT5G05190, AT1G50680, MAF5,
AT3G45180, GSR2, AT4G28706, AT5G23510, AT3G16552, AT5G47260, AAE18, AT3G06920, AT5G35526, DAR5, APTX, SOS4, AT2G34350, APR3, GRXC1, LCR40, AT1G49850, AT2G44920, AT3G11405, AT1G33250, TRA2, AT2G16594, BGLU16, MYB15, AT1G23205,
CLE41, AT3G52060, AT1G09370, AT4G38932, AT3G20360, AT4G23440, BSK1, AT3G63380, AT2G25520, AT3G06895, AT5G45730, AT4G37100, AT5G48540, AT5G24070, IDL1, TSD2, AT5G62130, AT2G31990, G3Pp3, AT5G35510, AT1G61890, AT1G01570, AT5G66790, CYP710A1, BIG,
AT4G38030, AT5G63130, AT5G38440, UGT76C2, MSS1, MYB3R-5, RSW10, CCR4, AT3G01760, AT3G42180, BAK1, AT4G16630, ABCG42, AT3G51940, KU70, AT1G02040, AT5G64850, GER2, AT4G22320, AT1G65486, APL1, AT4G01090, AT3G16565, CNGC14, CDKB2;1,
AT3G20460, AT2G20835, SETH6, MYC4, SERPIN1, BUB3.1, AT1G19485, AT1G58050, AT3G62220, TI2, AMT1;3, AT3G52070, AT4G03298, AT4G23500, TSBtype2, WRKY14, AT1G05660, PHT1;9, AT5G49680, SDHAF2, AT2G25410, AT3G52830, AT5G43960, AT3G11402, AT3G53220,
AT1G22660, PTAC3, CYP71B26, SAG24, RAX2, CP12-3, NAI2, CYP705A13, AT5G25820, AT5G40855, WAKL6, AT3G47050, AT3G02590, AT5G27490, WRKY35, AT3G63050, AT4G29033, PDIL2-2, AT5G18360, PEN2, AT1G67540, AT5G15000, AT3G02480, AT3G17850, AT5G05040,
AMSH1, AT4G27640, NUC-L1, AAE5, ATSAC1B, AT1G75200, AT5G63250, AT3G27640, PAT1, TPP2, AT5G11090, AT5G16140, EP3, AT2G18590, AT1G67025, AT2G08986, AT2G28570, AT3G07930, QSOX1, AT4G03480, AT5G16870, AT3G19663, AT4G07990, AT4G37950, AGL81,
AT4G26810, AIR1, AT3G44718, AT4G25845, AT5G43040, AT2G03010, AT1G62110, AT2G35410, AT3G18060, ACS, AT3G16560, AT1G33760, AT3G04540, AT2G34580, UPS5, RABA5a, SRF2, OPT1, AT4G24440, AT5G60760, AT5G19170, EMB3127, AT2G22030, AT2G38410, AT5G66070,
AT5G20060, AT1G51840, AT3G15200, RK2, AT1G61100, NRPB12, AT1G06890, PPa4, AT3G13175, XSP1, AT4G27120, PRA1.A3, ABCG35, AT3G56830, AT1G68940, UCL1, PP2A-2, ROPGEF6, GLU2, HSF A4A, AT1G10990, AT3G44230, AT5G44720, AT2G17760, GLR1.1,
AT3G09470, BZIP60, AT3G19120, LHT7, THH1, AT2G36690, AT2G43375, AT2G23230, AT1G71730, AT4G18450, PAPP2C, AT5G53742, CK1, AT1G15870, IDL5, AT1G67460, AT4G22800, AT1G10590, AT2G04090, AT5G61470, PBS2, AT1G05170, ROPGEF5, AT1G28970, AT3G10250,
AT4G16840, AT1G19715, AT1G69980, AT4G30150, AT4G32630, AT5G16470, AT3G28850, LCR24, AT4G35733, AT1G61730, EMB2744, AT5G25320, AT2G10340, LUL4, AT2G30984, CYCP4;3, AT2G04740, AT5G63490, AT3G01860, AT3G29033, WAVH2, AT5G44568, HB23, AT4G31875, AT3G24068,
YSL4, AT1G70420, AT1G71910, ZAC, AT4G32390, AT5G06370, DUF8, AT3G56750, AT2G33780, AT2G26380, AT1G02740, ABCG40, AT3G27090, AT1G54700, AT3G62735, AT1G66940, LCR6, AT1G72290, Y14, AT4G17260, AT5G64710, GAUT7, AT4G38940, AT1G77620, AT5G08660,
AT1G76440, AT1G11540, MES4, AT3G11500, AT2G41750, WRKY58, AT5G20050, AT5G28823, AT1G66090, PHR1, AT3G50710, AT3G23320, AT1G18871, AT1G17160, WOL, AT3G62110, ATL9, AT5G47290, AT1G07170, IIL1, AT-HSFB2B, AT5G10820, AT1G77420, AT1G60130, AT3G54070,
SNRK2.1, AT1G42980, AT1G76610, ASL1, VAD1, AT5G28000, AT5G52815, AT4G00890, AT1G02890, AT3G04250, AT2G46000, AT2G33900, AT1G67875, PUP7, AT5G66675, CEF, AT2G17055, AT2G23200, AT4G33540, GLR3.3, AT1G66360, AT5G01712, AT3G51180, ENP, AT3G43432,
TMK1, AT1G62250, IRX14-L, CYP71B30P, AT3G60700, FBH1, BLI, AT5G28830, AT1G01448, AT3G11250, BGLU46, AT3G26616, AT1G06980, AT1G11990, AT1G34520, AT5G52390, SLP2, AT2G46493, AT3G52941, AT3G03000, AT5G52965, ASA1, AT1G14170, AT3G47110, PP2-A4,
RALFL22, AT4G17280, AT2G34950, AT4G16090, ALPHA-VPE, AT3G27600, SLY2, AT5G65490, AT2G30740, AT4G22230, AT1G49800, AT1G26430, CYP706A7, TT2, HB26, ADS2, PDF2.5, AT1G69450, EXO, OCT3, AT2G15670, ZWI, AT1G05700, AT5G60390, iqd2,
AT5G64395, RPA70D, AT4G26040, MLO12, AT2G34120, AT3G04970, AT5G01980, AT5G40450, AT4G08455, NF-YA4, XEG113, AT5G45780, AT1G80870, AT1G05220, ABA2, AT1G13570, NAC032, G6PD4, AP3, AT3G43550, AT1G74770, AT5G63168, TLP9, AT4G10730, AT4G25672,
BARD1, AT2G30180, DEL3, RNR1, TRX-M4, AT4G38545, AT5G10690, AT5G07040, AT5G20181, scpl23, TLP1, AT1G66450, PCS2, AT1G80720, AT1G07870, AT3G58380, TET8, AT2G36571, BRK1, ZIP10, SKdZeta, BAM7, AT5G59260, AT1G22403, AT2G38000,
CRK11, AT5G56075, BBX30, AT2G04500, AT1G07840, AT4G11355, SDH1-2, EBS1, PP2C5, WRKY15, AT1G10530, PAB1, ACA1, AT5G11830, AT1G76780, AT4G31450, AT1G11620, SAP10, AT1G04490, AT1G57906, AT4G16530, MIR407, AT2G28270, ALF5, ELF5A-3,
PUP19, OWL1, AT1G15540, scpl16, DMP2, AXR4, AT3G04330, SYN4, AT2G43740, AT4G10613, AT1G26930, AT5G52010, AT4G35540, AT2G15555, AT1G64583, AT5G39770, GRP17, FYD, PRP4, AT3G04960, AT2G44220, AT3G52500, AT1G61470, AT3G02500, AT3G57280,
AT1G60783, CPC, AT2G18970, NGA2, VPS26A, AT3G06150, AT4G20860, AT3G60770, AT5G38340, hemb2, AT5G64590, ORP4B, ABCB2, AT1G19410, AT2G23520, EIF2 BETA, AT2G12461, CYCA2;3, AT5G10660, EMB2421, GLIP4, emb1381, DG1, AT4G34960, AT5G65480,
AT2G33400, RABA1b, AT1G80530, UGT85A2, AT1G15400, RABG3c, AT3G12510, AT5G51340, VDAC1, IPK2a, CHX20, AT5G16210, AT3G26235, AZG2, nMAT1, AT5G61260, EDA3, AT4G32970, RLP24, MIR393a, AT1G20310, AT5G11940, CTF2B, AT1G11210, NRT1.7,
MIR776, AT5G62140, HDR, AT5G50860, EDA8, GalAK, AT3G46680, AT3G01323, AT5G41280, AT4G11521, AT1G27180, GSA1, SIG2, AT4G35070, LCR29, TBL27, AT5G16070, AT4G39235, AT3G49130, AT5G60380, AT1G11320, AT2G43780, AT1G22270, VCL1, TGA3,
ATL15, AT1G69030, AT2G30890, FEZ, AT2G28620, EDS1, AT1G80130, SNRK2.5, AT2G25950, CRK15, AT4G25390, AT5G38610, TPR1, AT1G16360, CSN5B, CYP718, AT2G44400, AT1G56300, CYP705A33, NP1, AT1G07135, PUB22, AT5G48770, AT1G77525, ERCC1,
AT1G08360, AT3G54500, AT3G09410, AT4G31200, ABCB5, AT4G16190, AT4G34300, AT5G07770, SRFR1, AT5G55060, CYP705A28, UGT72B3, DIC2, AT1G72060, CPK30, CSLB04, MPI7, AT1G57700, AT2G33960, GLP5, AT5G13500, FOLB1, SUB1, AT2G30550, PCB2,
AT4G03440, AT2G36410, SPHK2, ADF8, AT2G33435, AT1G27820, TBP1, AT1G50350, AT4G10060, AT4G14350, PDIL1-6, bZIP2, AT5G37070, AT3G15470, BIA1, AT3G21960, AT2G14835, RecQl3, AT3G13226, AT5G60310, AT2G37310, GGPS4, EP1, AT1G17600, AT5G47710,
AT4G01920, EDA39, AT5G39490, AME3, AT1G03050, AT5G16880, ABCB24, AT4G22640, WOX14, AT1G50690, AT2G27420, AT4G27190, AT1G16670, GLP10, AT5G23480, OCT6, AT5G16110, GAD4, AT5G44590, AT1G53633, PP2-A5, AT4G24644, AT3G48237, AT5G11000, AT1G75550,
AT3G23685, EMB2785, AT1G78550, AT2G32415, AT2G37240, TIF3H1, ATMAP4K ALPHA1, NiaP, COBL5, UXS6, PDE334, AT5G53720, CAMS1, DABB1, AT3G59240, AT4G28160, ASHR2, KUP7, HWI1, AT3G18250, AT5G09345, ADR1-L1, AT5G37240, NAC102, AT4G10720,
AT2G46375, EXPA23, PME44, VSR6, MPK15, AT5G54720, AT3G11320, AT5G28630, AT4G13130, PUB12, CYP704A2, AT5G14050, AT2G39640, AT1G03030, AT3G15710, AT5G62200, GRF6, CYP71B9, ML3, AT1G57720, SULTR4;1, AT1G16930, AT3G28480, AT4G36430, AT1G74010,
AT4G34450, AT4G21570, AAE7, AT5G53592, MSD1, AT3G29580, AT5G23903, sks14, AT1G56060, OSB3, AT3G07195, AT2G43610, AT5G41800, AT3G56060, TIFY8, AT4G29990, 5PTase14, MLP34, SERK4, PHF1, AT4G16915, AT1G14710, MYB0, RHL2, AT3G61550,
AT5G12300, PAB2, AT5G24220, HO3, AT3G58770, GLR1.3, CBL9, AT4G25890, AT1G53360, AT3G20690, AT3G51360, XCT, AT4G24130, AT4G16500, AT4G25830, AT1G13550, CRL, SCRL9, AT3G28950, AT1G28500, MGT2, GRP2B, AT5G65495, ABCG28, MEF3,
AT5G59770, NIP1;2, PME1, AT2G43690, IAA34, AT5G64950, AT4G22650, CP1, SFH3, NIP3;1, NUDX27, NRPD7, XBAT34, AT4G34630, AT2G21840, CRK25, AT5G54220, AT3G03670, AT1G70970, AT3G02070, AT5G45670, AT5G54100, AT4G10510, AT1G01770, AT5G66590,
TAF11, AT5G44265, CPK7, CRK13, AT3G08610, SYP121, SWEET2
